HINT3
Homo sapiens, miEAA, miRTarBase mature

microRNAs (3):
- hsa-miR-30a-5p
- hsa-miR-215-5p
- hsa-miR-192-5p
